# RANKL regulation of apoptosis and immune response

Organism: Homo sapiens
Source: Enrichr library BioPlanet 2019
Set type: genes taking part in a curated pathway
Resource: https://tripod.nih.gov/bioplanet/

Genes (74):
CD44, BAK1, CDH5, ICAM1, CTSK, ESR1, CD70, DTX1, MKI67, CCR4, FUBP1, CCNA1, ADAM9, LTA, TXNIP, HLA-C, CALCR, MYL6, ACP5, ADAM10, PRXL2A, PYCARD, XRCC1, NFATC1, CASP10,
CSF3R, CIDEB, PRMT3, MGP, ILF3, CDK16, BMP2, CSF2RA, TRAF3, THBS2, GABPB1, BAG3, CDC42, CD80, CDC27, SNCA, CD86, IL5, CCR2, AKAP5, DLG1, RPL17, ITGAL, LHX1, CDK7,
GABPA, CCL2, ITGA3, CDK4, OAZ1, RPS20, CDK1, EGR1, CCND2, CALM1, IL6, VCAM1, CCL5, TXN, ADORA1, ZNF33A, BCL2, TNF, CCL3, RELB, JUN, TNFRSF11A, KCNA2, TSC2
